Organism: Homo sapiens
Source: Harmonizome dataset Pathway Commons Protein-Protein Interactions
Set type: interacting protein
Association: protein-protein associations from low-throughput or high-throughput protein-protein interaction data
Measurement: association by data aggregation

Genes (25):
- ACTL6A (actin like 6A)
- ACTR5 (actin related protein 5)
- ACTR6 (actin related protein 6)
- BRD8 (bromodomain containing 8)
- DMAP1 (DNA methyltransferase 1 associated protein 1)
- EAF1 (ELL associated factor 1)
- EPC1 (enhancer of polycomb 1)
- EPC2 (enhancer of polycomb 2)
- ERVK-19 (endogenous retrovirus group K member 19, envelope)
- ING3 (inhibitor of growth family member 3)
- INO80 (INO80 complex ATPase subunit)
- INO80B (INO80 complex subunit B)
- INO80E (INO80 complex subunit E)
- KAT5 (lysine acetyltransferase 5)
- MORF4L1 (mortality factor 4 like 1)
- MRGBP (MRG domain binding protein)
- NRF1 (nuclear respiratory factor 1)
- PLSCR4 (phospholipid scramblase 4)
- RUVBL1 (RuvB like AAA ATPase 1)
- RUVBL2 (RuvB like AAA ATPase 2)
- SRCAP (Snf2 related CREBBP activator protein)
- TCF3 (transcription factor 3)
- VPS72 (vacuolar protein sorting 72 homolog)
- YEATS4 (YEATS domain containing 4)
- ZNHIT1 (zinc finger HIT-type containing 1)

Gene list: GATS
GATS, stromal antigen 3 opposite strand.  (NCBI Entrez Gene Database, 352954)
Link: http://www.ncbi.nlm.nih.gov/gene/352954
